# cytoskeletal anchoring at plasma membrane

Organism: Homo sapiens
Source: Harmonizome dataset GO Biological Process Annotations
Set type: biological process
Association: gene-biological process associations from curated gene annotations
Measurement: association by literature curation

A cytoskeleton organization process that directly or indirectly links cytoskeletal filaments to the plasma membrane. (Gene Ontology, GO_0007016)

Genes (12):
- ANK3 (ankyrin 3)
- DAG1 (dystroglycan 1)
- EPB41L3 (erythrocyte membrane protein band 4.1 like 3)
- EZR (ezrin)
- FLNB (filamin B)
- GYPA (glycophorin A (MNS blood group))
- JUP (junction plakoglobin)
- PIP5K1C (phosphatidylinositol-4-phosphate 5-kinase type 1 gamma)
- SHANK1 (SH3 and multiple ankyrin repeat domains 1)
- SPTBN4 (spectrin beta, non-erythrocytic 4)
- TLN1 (talin 1)
- TLN2 (talin 2)

Link: http://amigo.geneontology.org/amigo/term/GO:0007016
